carbamoyl-phosphate synthase (glutamine-hydrolyzing) activity
Mus musculus, Gene Ontology annotations

Catalysis of the reaction: hydrogencarbonate + L-glutamine + 2 ATP + H2O = carbamoyl phosphate + L-glutamate + 2 ADP + phosphate + 2 H+.

Identifier: GO:0004088
Synonyms: carbamoyl phosphate synthase (glutamine-hydrolyzing) activity
Parent terms: is a carbon-nitrogen ligase activity, with glutamine as amido-N-donor
Aspect: molecular function
Evidence codes: IBA biological aspect of ancestor; IDA direct assay; IEA electronic annotation; IMP mutant phenotype; ISO sequence orthology; ISS sequence or structural similarity

Genes annotated directly (2):
- Cps1 (carbamoyl-phosphate synthetase 1): contributes to, IBA | enables, IEA
- Cad (carbamoyl-phosphate synthetase 2, aspartate transcarbamylase, and dihydroorotase): enables, IMP (part of 'de novo' UMP biosynthetic process) PMID:33771897; IMP PMID:33771897; IDA PMID:5125237; IEA; 2 more
